Disease: neurodevelopmental disorder with speech impairment and dysmorphic facies
Species: Danio rerio
Database: Alliance of Genome Resources disease annotations
Description: A autosomal dominant intellectual developmental disorder characterized by developmental delay associated with mild to moderately impaired intellectual development or learning difficulties, behavioral or psychiatric abnormalities, and delayed speech and language acquisition that has material basis in heterozygous mutation in the SETD1A gene on chromosome 16p11.
Identifier: DOID:0070417
Synonyms: NEDSID
Parent terms: is a autosomal dominant intellectual developmental disorder; is a Facies; is a speech disorder
Evidence codes: IEA electronic annotation

Associated genes (3):
- setd1a (SET domain containing 1A, histone lysine methyltransferase): implicated via orthology, IEA based on SETD1A (Hsa), Set1 (Dme)
- setd1ba (SET domain containing 1B, histone lysine methyltransferase a): implicated via orthology, IEA based on Set1 (Dme)
- setd1bb (SET domain containing 1B, histone lysine methyltransferase b): implicated via orthology, IEA based on Set1 (Dme)
